Phenotype: establishment of left/right asymmetry
Species: Danio rerio
Database: ZFIN single-gene phenotypes, by affected structure or process
Description: The initial formation of the type asymmetry in an organism's body plan or part of an organism with respect to the left and right halves.
Identifier: GO:0061966
Parent terms: is a determination of left/right symmetry
Aspect: biological process

Genes whose perturbation gives this phenotype (1):
- cntrob (centrobin, centriole duplication and spindle assembly protein): (disrupted) WT + MO1-cntrob ZDB-PUB-180223-1
